GO term: axonal transport of mitochondrion
Species: Caenorhabditis elegans
Database: Gene Ontology annotations
Description: The directed movement of mitochondria along microtubules in nerve cell axons.
Identifier: GO:0019896
Synonyms: axon transport of mitochondria
Parent terms: is a mitochondrion transport along microtubule; is a axonal transport
Child terms with annotated genes: anterograde axonal transport of mitochondrion (1); retrograde axonal transport of mitochondrion (1)
Aspect: biological process
Evidence codes: IBA biological aspect of ancestor

Genes annotated directly (1):
- Y67A10A.7 (Armadillo repeat-containing domain-containing protein): involved in, IBA

Further genes annotated to more specific terms (2):
arp-11 unc-116
